Dendritic Cells
Homo sapiens, Enrichr library PanglaoDB Augmented 2021

Set type: marker genes of a cell type
Resource: https://panglaodb.se/

Genes (199):
FGR, TNFRSF1B, PLAC8, MS4A7, IL6, FCER1A, ADGRE1, CADM1, ARHGAP30, XCR1, CD163, ALOX5AP, NCF1B, VCAN, FCGR2C, CX3CR1, DOK2, C1orf162, CXCL8, MS4A6A, NCF1C, FABP4, CLEC7A, NFAM1, CD86,
LGALS9, ETV6, FCGR2B, TLR9, AOAH, HLA-C, PTPRC, CCR2, SPI1, BIN2, IRF8, CXCR4, RELB, CD1B, ARG1, CD52, ITGAL, ANXA1, BATF3, VSIG4, FCGR3A, IL10RA, TRAF1, PIK3R5, ITGB2,
CCR1, SEPTIN6, PTAFR, SIGLEC9, JAML, LCP2, CD8A, ITGAM, CD53, LY86, PLEK, HLA-A, CD300LF, SIGLEC6, CCR7, FTL, S100B, VNN2, CCL4, SASH3, PPP1R14A, HCLS1, APOBR, S100A8, MPEG1,
CYBB, TLR3, CD300LB, KIT, CD300A, SEMA4A, CD83, HLA-DMB, RYR1, LY75, FGD2, PARVG, SLURP1, HK3, SLA, SIGLEC7, LSP1, DNASE1L3, NR4A3, P2RY10, SIRPA, RAB30, HAVCR2, CCL17, FGL2,
SERPINA1, MNDA, HLA-DQB1, AXL, HLA-DQA1, SLC11A1, HLA-DPA1, AP1S3, HLA-DRB1, GPR132, TLR8, LILRB4, CCR5, CSF2RB, SERPINB9, FLT3, CAMK2D, HLA-DRA, LILRB1, CCL22, CD84, CD1A, MACROH2A1, NCF2, GIMAP4,
ITGAX, TREM2, SNX20, CYTH4, TYROBP, CXCR3, S100A9, GIMAP5, LILRB2, LYZ, HLA-DMA, BTLA, PLBD1, CD74, PPL, NR2F6, S100A4, NCF4, CLEC12A, HLA-DPB1, CD28, CD1C, LST1, IGSF6, NAPSA,
CYTIP, MYO1F, DPP4, HCK, KMO, SLAMF8, HFE, GPR65, ASS1, NAAA, PDCD1LG2, ADGRG5, CD48, CD14, SCIMP, LRRC25, CD22, MS4A14, CR2, FCER1G, CD209, NCF1, WDFY4, CD180, GPR68,
CD207, AIF1, PDPN, CLEC9A, CLEC10A, SLAMF7, CXCL16, LGALS3, LAPTM5, HLA-DRB5, ZBTB46, LILRA1, ADAM19, RNASE6, DAB2, HLA-B, RAB7B, TAGAP, AQP9, GIMAP8, CTSS, ITGAE, LAMP3, EVI2B
